PDILT (Homo sapiens): relations recorded in curated interaction databases

PDILT interacts with ERO1A (HPRD) [PMID 15475357]; ITIH2 (BioGRID) [PMID 33961781]; RABL6 (BioGRID) [PMID 33961781]; SERPINB4 (BioGRID) [PMID 33961781].